Organism: Saccharomyces cerevisiae S288C
Source: Gene Ontology annotations
Aspect: biological process
Evidence codes: IBA biological aspect of ancestor; IEA electronic annotation; IGI genetic interaction; IMP mutant phenotype

Genes annotated directly (10):
- LRP1 (Lrp1p): involved in, IMP PMID:12972615
- MTR3 (exosome non-catalytic core subunit MTR3): involved in, IMP PMID:10611222; IBA
- MTR4 (ATP-dependent RNA helicase MTR4): involved in, IMP PMID:10611222
- PAP2 (non-canonical poly(A) polymerase PAP2): involved in, IGI with RRP6 PMID:16373491; IGI with RRP6 PMID:18951092; IEA
- RRP4 (exosome non-catalytic core subunit RRP4): involved in, IMP PMID:10611222; IBA
- RRP40 (exosome non-catalytic core subunit RRP40): involved in, IBA
- RRP46 (exosome non-catalytic core subunit RRP46): involved in, IBA
- RRP6 (exosome nuclease subunit RRP6): involved in, IMP PMID:10611222; IMP PMID:16373491; IMP PMID:18951092; IBA
- SKI6 (exosome non-catalytic core subunit SKI6): involved in, IMP PMID:10611222; IBA
- TRF5 (non-canonical poly(A) polymerase TRF5): involved in, IGI with RRP6 PMID:16373491; IEA

GO term: poly(A)-dependent snoRNA 3'-end processing
Any process involved in forming the mature 3' end of a snoRNA molecule linked to prior polyadenylation of the 3'-end of the precursor snoRNA.
Identifier: GO:0071051
Synonyms: polyadenylation-dependent snoRNA 3'-end processing
Parent terms: is a sno(s)RNA 3'-end processing
